Phenotype: Optically empty vitreous
Species: Homo sapiens
Database: Human Phenotype Ontology gene annotations
Description: Vestigial vitreous gel occupying the immediate retrolental space and minimal to no discernible gel in the central vitreous cavity, giving the appearance of an empty vitreous cavity.
Identifier: HP:0030663
Parent terms: is a Abnormal vitreous humor morphology

Genes with this phenotype in their diseases (3):
- COL2A1 (collagen type II alpha 1 chain): Stickler syndrome, type I, nonsyndromic ocular (OMIM:609508)
- KCNJ13 (potassium inwardly rectifying channel subfamily J member 13): snowflake vitreoretinal degeneration (OMIM:193230, occasional)
- VCAN (versican): Wagner disease (OMIM:143200); Wagner disease (ORPHA:898, frequent)
